Organism: Homo sapiens
Source: Enrichr library Rummagene transcription factors
Set type: gene sets mined from supplementary tables of open-access papers
Resource: https://rummagene.com/

Genes (21):
- MCCC1 (methylcrotonyl-CoA carboxylase subunit 1)
- PI4K2B (phosphatidylinositol 4-kinase type 2 beta)
- NAGK (N-acetylglucosamine kinase)
- HSD17B4 (hydroxysteroid 17-beta dehydrogenase 4)
- SPHK1 (sphingosine kinase 1)
- PIP5K1A (phosphatidylinositol-4-phosphate 5-kinase type 1 alpha)
- GSTT1 (glutathione S-transferase theta 1)
- PTGS1 (prostaglandin-endoperoxide synthase 1)
- QDPR (quinoid dihydropteridine reductase)
- PTGDS (prostaglandin D2 synthase)
- PECR (peroxisomal trans-2-enoyl-CoA reductase)
- DLD (dihydrolipoamide dehydrogenase)
- GOT2 (glutamic-oxaloacetic transaminase 2)
- BST1 (bone marrow stromal cell antigen 1)
- FAAH (fatty acid amide hydrolase)
- PAICS (phosphoribosylaminoimidazole carboxylase and phosphoribosylaminoimidazolesuccinocarboxamide synthase)
- GSTO1 (glutathione S-transferase omega 1)
- MGST1 (microsomal glutathione S-transferase 1)
- PLA2G12A (phospholipase A2 group XIIA)
- PGK1 (phosphoglycerate kinase 1)
- ALDOC (aldolase, fructose-bisphosphate C)

Set: PMC6441895-MOL2-13-959-s002.xlsx-Table S4-Supplementary Table S4 Suvival Analysis Of The Potential ZBRK1 Transcriptial Repressed Metabolic Genes By BreastMark Database ZNF350
Study: PMC6441895
